Organism: Rattus norvegicus
Source: Rat Genome Database disease ontology annotations
Evidence codes: ISO sequence orthology; ISS sequence or structural similarity

Genes annotated directly (1):
- Gdf5 (growth differentiation factor 5): ISO from CTD; ISO from OMIM; ISO PMID:18979166; 4 more

Disease: acromesomelic dysplasia, Grebe type
An acromesomelic dysplasia that has material basis in homozygous or compound heterozygous mutation in the CDMP1 gene on chromosome 20q11.
Identifier: DOID:0080052
Synonyms: acromesomelic dysplasia 2A; AMD2A; AMDG; Brazilian achondrogenesis; chondrodysplasia, Grebe type; Grebe chondrodysplasia
Parent terms: is a autosomal recessive disease; is a acromesomelic dysplasia; is a Musculoskeletal Abnormalities
